Lonchophylla robusta: curated Gene Ontology annotations
Source: UniProt-GOA
Evidence codes: ISS sequence or structural similarity

mitochondrial inner membrane (cellular component, GO:0005743)
- MT-CYB (Cytochrome b): located in, ISS
